Organism: Candida albicans SC5314
Source: Candida Genome Database phenotype annotations

Genes whose perturbation gives this phenotype (3):
- TOP2 (DNA topoisomerase 2): null, homozygous diploid, classical genetics PMID:20223895
- ROA1 (Roa1p): null, homozygous diploid, classical genetics PMID:29158264
- ERG11 (sterol 14-demethylase): gain of function, unknown ploidy, classical genetics PMID:36654793

Phenotype: resistance to chemicals: increased (itraconazole)
Parent terms: is a resistance to chemicals: increased
